# PIK3C2G

Organism: Homo sapiens
Source: miEAA, NPInter mature

microRNAs (16):
- hsa-miR-1914-3p
- hsa-miR-302b-3p
- hsa-miR-302c-3p
- hsa-miR-302d-3p
- hsa-miR-3164
- hsa-miR-33a-3p
- hsa-miR-33b-3p
- hsa-miR-373-3p
- hsa-miR-490-3p
- hsa-miR-520b-3p
- hsa-miR-520c-3p
- hsa-miR-520d-3p
- hsa-miR-520e-3p
- hsa-miR-520f-3p
- hsa-miR-623
- hsa-miR-659-3p
